microRNA set: SRP-dependent cotranslational protein targeting to membrane, signal sequence recognition (GO:0006617)
Species: Mus musculus
Database: miEAA, GO Annotations indirect mature

microRNAs (3):
mmu-miR-26a-5p, mmu-miR-34b-5p, mmu-miR-7b-5p
